# chromosome, centromeric region

Organism: Homo sapiens
Source: Harmonizome dataset COMPARTMENTS Text-mining Protein Localization Evidence Scores
Set type: cellular component
Association: protein-cellular component associations from automated text-mining of biomedical literature
Measurement: association by text-mining

The region of a chromosome that includes the centromeric DNA and associated proteins. In monocentric chromosomes, this region corresponds to a single area of the chromosome, whereas in holocentric chromosomes, it is evenly distributed along the chromosome. (Gene Ontology, GO_0000775)

Genes (570):
AURKB, CENPB, CENPC, CENPE, BUB1B, BUB1, CENPS, INCENP, H3-3A, H3-3B, H3-7, CENPA, NDC80, CENPF, BUB3, ZW10, CENPH, CDC20, SGO1, KNL1, HJURP, PLK1, PTER, ESPL1, NUF2,
CENPT, H3-5, CDCA8, ZWINT, BIRC5, ZWILCH, ERBB2, MIS12, RAD21, SGO2, KIF2C, SPC24, CENPU, SPC25, CENPN, CETN1, DCTN1, SKA1, CDK1, CENPW, SRY, RREB1, TOP2A, ERCC6L, SKA3,
CENPQ, PTTG1, H2AC20, H2AC19, H2AC18, TP53, MAD2L1, CENPL, CKAP5, SMC3, YARS1, CBX5, KIF18A, AURKC, ZNF33A, KIF11, CETN2, H4C6, H4C16, H4C13, PTPA, ZNF37A, MLH1, H4C3, H4C14,
H4C2, H4C1, H4C11, H4C12, H4C4, H4C9, H4C8, H4C5, H4C15, STRA13, HRAS, SKA2, DNMT3B, STAG3, ZNF33B, SKP1, RANBP2, DLGAP5, SMC1B, KIF2B, KIF2A, KIF4A, SPDL1, BCAS2, DCTN2,
MAD2L1P1, DICER1, SUV39H1, AGO2, WAPL, SERPINA6, CLASP1, CDC14A, APPL1, NF1, NSL1, CLIP1, MPEG1, CCNB1, SYCP3, NUMA1, CHRNB1, TPX2, DSN1, TACC3, NIPBL, DRC5, OR1J2, RGPD3, DDX11L8,
ZNF25, SPO11, RANGAP1, KNTC1, DDX11, SUGT1, CCND1, KIF15, HAUS6, AURKA, PGM1, ADH1A, SUMO2, MACROH2A1, MYB, SNRPN, RAD52, MACROH2A2, UMODL1, NUFIP1, ZFY, PRG3, MIS18BP1, SUMO1, STAG2,
RET, H2AJ, TOP1, H2AC7, H2AC12, H2AC17, H2AC14, H2AC11, H2AC8, H2AC4, H2AZ2, REC8, AHCTF1, H2AB1, KIF20A, H2AB2, MTAP, SNRNP70, SPAG5, BRCA1, PAFAH1B1, CRYBA1, CBX3, SUMO3, PHB2,
APRT, CNTNAP3, EGFR, RB1, DIAPH2, ZNF207, SHOX, PLK2, TUBA1A, ESD, CDCA5, ZNF217, SMC6, TRIM17, KRTAP9-3, H2AX, ATM, TSPY10, TSPY3, ATRX, DYNLT3, ZNF703, NEK2, OR5AC2, IL20RB,
SMC5, CDC7, KLHL22, ATR, BOD1, MAD1L1, CDKN2A, SPIN2A, TRIP13, PPP1R18, MRPS18B, TIGD3, RAI2, TSBP1, CFAP92, GLI4, ZNF320, IGLL1, NUP107, NCAPD2, SYCP1, NIPA2, OR6C3, MYC, DAXX,
CLASP2, SMARCA2, ARMC12, GPR27, OR4N4, ZBTB21, IQCN, ILRUN, SENP6, CDKN2B, TRIM21, SMARCA4, ZNF211, CIB3, TRIM26, SMC2, MYL4, PRDM15, OR4Q3, OR6C2, ZXDA, PRKN, PGK1, HBB, NCAPD3,
GPI, SP100, APTX, CNTLN, KRTAP6-2, KRTAP13-3, ACTR6, PSG11, KIF23, FZR1, FCGR1BP, KATNIP, HSD17B10, SMC1A, MAP4, RAD51, TPTE, ZNF248, GABRA5, XPO1, PCNT, RXRG, PGD, SLURP1, ACTG2,
OTC, JOSD1, RBMY1F, CACNA2D1, TUBGCP3, ALAS2, PSG6, CHAMP1, PRH2, MTBP, RAN, DYNC1H1, PCSK7, FBLL1, RABL2B, RABL2A, HPRT1, CSNK1D, GTF3C1, STAG1, TBX10, FHIT, CDC27, ACTA2, SCML1,
HIRA, ZXDB, AFF2, HLA-A, HLA-C, TSLIG3A, CCDC22, CCDC93, SEH1L, MTM1, ZNF397, DNAH14, DNAH12, NEDD1, HDAC9, POTEI, DNAH8, PPP1R7, NDP, SERPINB11, TOP3A, ACT, POTEF, DNMT3A, CEP126,
C4BPB, RGPD1, EVI2A, TTK, RBMY1J, CPAP, SAPCD2, SKIL, GPR162, GSTCD, SLC2A3, DNAH5, CHEK1, NUDCD2, PMP22, PINX1, CECR2, HMGB3, KCNA3, STS, TERF1, HMMR, TRIM49, NCAPG2, BCR,
TFPI, KRTAP24-1, PFKL, STAC, AR, WDHD1, TSPY1, NUP37, ETV6, UEVLD, SULT2B1, RMDN2, PLD3, CYBB, SEPSECS, PRH1, DNMT1, CDC6, ECEL1, FAXDC2, RAB39B, VIL1, BCL6, LIX1, FAM167A,
USE1, RACGAP1, PGR, SRD5A3, GLI1, H2AZ1, PLPBP, KIF22, PPP2R1B, XG, DUOXA1, DKC1, DNAH9, PDGFRB, HLA-E, TPR, BACE1, TPPP2, CHAF1A, NIPA1, TMEM200A, TMEM200C, PHKB, APC, ESCO2,
CTRB1, STK31, ESCO1, MAP2, SSR3, EXTL2, MMP21, SETDB2, CYFIP1, GALT, GGA2, KRTAP6-1, SUN1, MAPT, SAMSN1, SUCO, LDHB, CDK5R1, CDC23, HOXD1, KRAS, BAGE2, SOX15, TCP10L2, TCP10L3,
TBX1, UBE2H, KCNJ11, GTSF1, DDX12P, ADGRA2, PRKCQ, TPI1, NUP43, RHOT2, CDC16, CEP72, CEP57, RBMY1A1, PARP2, GZF1, PIK3CA, HAT1, IDH1, PEBP1, TK1, GABRB3, RPS4Y1, POLR2K, RNASE1,
CYP2A13, NCAPG, DBF4, PRKDC, ATP5F1C, GPT, CYP2F1, BBOX1, SPATC1, UTY, HNRNPA3, ITIH2, PIAS4, NUP133, SMC4, LRWD1, CDC5L, MARS1, PHKA1, ZNF135, TRIM36, PARG, ACKR1, KIF21A, IFT38,
TRIM39-RPP21, PARP1, RARA, SMARCA5, PRC1, KRTAP8-1, CUL3, MAP7D3, NOAZFP, EVI2B, PPFIBP1, GALK1, SRR, HOXD13, NUDCD3, CSF1R, HASPIN, ADA2, AK2, MAK16, DHFR, TCOF1, PAK3, FOXM1, LRPAP1,
LUC7L, TEAD3, IGH, NRAS, CNR2, KCND3, PCNA, VPS72, HBD, CYP2A6, PSG2, PTEN, IFNB1, SNHG29, RXRB, KLHL13, AFM, PSG8, TRIM45, PARS2, ALOXE3, ASPM, PSMB1, H2BC26, H2BC18,
H2BC5, H2BC9, KLHL9, PPP1CC, C1QBP, H2BC4, H2BC7, ZFP1, MPZ, H2BC1, ERMAP, MECP2, MCRS1, TNKS, ESR1, CABLES1, SETD1A, PLA2G2A, ECT2, GLUD1, FAR1, NF2, FGF19, TRIM39, PSG1,
NASP, ISYNA1, CD101, ZBTB24, DEFB104B, FBXO5, UBE3A, GK, TUB, ZNF76, ERLIN2, CARS1, TEX14, HMCES, TRPM5, HIPK3, MAML1, LARGE1, PLK4, HSP90AA1
